GO term: cytoskeletal motor activity
Species: Aspergillus nidulans FGSC A4
Database: Gene Ontology annotations
Description: Generation of force resulting in movement, for example along a microfilament or microtubule, or in torque resulting in membrane scission or rotation of a flagellum. The energy required is obtained either from the hydrolysis of a nucleoside triphosphate or by an electrochemical proton gradient (proton-motive force).
Identifier: GO:0003774
Parent terms: is a molecular_function
Child terms with annotated genes: microfilament motor activity (3); microtubule motor activity (13)
Aspect: molecular function
Evidence codes: IEA electronic annotation

Genes annotated directly: enables, IEA (14):
ANIA_08862, ANIA_03124, myoA, ANIA_05343, uncB, csmA, ANIA_04706, ANIA_06875, kipB, csmB, ANIA_03970, kipA, uncA, ANIA_03721

Further genes annotated to more specific terms (4):
bimC, klpA, nudA, nudG
